# ZNF75D (zinc finger protein 75D)

Organism: Homo sapiens
Source: ChEA3 tissue library, retina
Content: genes co-expressed with the factor in samples of this tissue

Co-expressed genes (300):
RAB9B, INTS6L, ZC4H2, FAM217B, AC074141.3, NUDT10, ZFP28, PIGA, ZNF256, ZNF610, ST8SIA2, GPRASP3, SOCS7, CTD-2561J22.3, ZNF160, NPIPA5, ZNF841, ZNF337, ZNF45, XKR7, CH17-5A7.1, RBM39, ZNF418, ZNF134, FAM133A,
SPIN3, RP11-419C5.2, ZNF302, RAB39B, THOC2, ZFP30, CBFA2T2, HTATSF1, HSDL1, GK, PAK3, ZNF417, ZNF17, ZC3H12B, KCNH8, ZNF830, TBX21, RBM41, ZNF415, SS18L1, CXCL13, RP11-722G7.1, ZMAT1, HMGN1, ZNF577,
CBLN2, ZNF776, TARS3, USP28, DACH2, ZNF550, ZNF81, SLX4IP, DLG3, OFD1, ZNF74, DNAAF9, RGL4, ZNF711, SETD4, PAXBP1, PAK5, PEG3, ZIC3, OGT, PNN, MAGEE2, STAG2, SLC37A1, TCEAL7,
ZNF83, PJA1, CECR2, ZNF177, GCNA, FYRD1, BRWD3, STX16-NPEPL1, RPS6KA6, ZIK1, EWSR1, GPATCH1, LTN1, SEZ6L, ZNF548, PTGR3, CCDC93, MORC3, WSB1, SUGP2, SRCIN1, POLI, OVGP1, ZNF420, YPEL1,
RP11-1212A22.4, ZKSCAN5, ZNF507, KIRREL2, ZNF211, PCDH19, RIBC2, TMEM35A, ZNF551, NUDT21, MKRN1, TTC3, ARK2C, RIMKLB, VSTM2B, TMEM121B, ZCCHC18, TAF1, SRSF6, PABPC5, ZNF266, SMC1A, ZNF223, DDX17, ZNF709,
TCP10L3, ZNRF1, CDH20, KIZ, SOX3, GPR173, C20orf96, AP4B1, PSD2, CTD-2583A14.1, ZNF329, PAFAH1B1, CHM, BRD7, CRKL, RBM22, ZNF182, DNMT3B, CFAP298, NEXMIF, H1-0, ZNF586, POLR3F, NCAN, GNG2,
OR7E47P, MTERF4, FNDC11, CER1, HMGN2P15, LUC7L3, AF011889.5, PEX1, UNC79, MTCO2P27, IWS1, SEPTIN6, ZDHHC8BP, RP4-669P10.19, RAE1, KCTD15, PCYT1B, MTCYBP21, CTD-3018O17.5, NDUFAF5, DCAF5, CDHR2, RBMX, ZNF528, NXF4,
RAPGEFL1, ZNF587, ZFP82, NOVA2, SLC25A14, SON, GPR139, KLHL14, SCML2P2, ATRX, TRAPPC13P1, OLIG2, ZNF558, CTD-2542C24.14, NAGK, FBXO3, DAB1, RP11-242D8.2, SRSF5, IQCN, GRK3, RP11-258C19.4, CENPVL1, RP11-141O19.1, ADARB1,
VN1R87P, MTMR4, SLC7A3, LSM14B, DRP2, CTD-2012J19.1, SEPTIN3, NUDT11, GSK3B, CFAP91, MTMR3, AGAP12P, ATG16L1, ITIH4, SULT1C4, LRRC37B, WDR88, ZNF677, ZFP90, HDHD2, SLC22A15, VEZF1, CELF5, DPY19L3, WDR19,
ZNF304, TEX14BP, HCN3, ZNF154, RP11-167N4.5, CTD-2542C24.3, TCP11X1, MIS12, HDAC6, ZCCHC12, SATL1, AKAP7, ZNF761, CTC-459F4.6, LAS1L, ZNF606, CWC25, ZNF681, KRABD4, NHS, ZNF781, OR2L13, OTUD7A, RALGAPB, ZNF671,
ZNF627, CXCL5, MAGOH2P, RP11-1081M5.3, RP5-981L23.2, ZNF763, BNIP3P9, CHD6, BTBD3, COPG2, ELAVL3, LRRC74BNL, CLK1, ZNF501, MZF1, KIF5C, ARMCX4, ZNF738, PCDH11X, RSF1, ZSWIM5, PCMTD2, VAPB, MRPL42P2, SHISA7,
GSTM5, MSL1, NREP, ZNF137P, MSTN, GTF2IP4, NALF2, RABGAP1, ELMO2, NXF2B, CD24, CTPS2, HNRNPH3, MTND6P21, ATL1, NCOR1P1, GPRASP2, SGSM1, DDX42, PLP1, CASC3, HNRNPA2B1, MBTD1, TMSB15A, FAM219B
